Gene list: Lung V2 (HLCA)-ann Level 2-Myeloid
Species: Homo sapiens
Database: Enrichr library Azimuth 2023
Set type: marker genes of a cell type
Resource: https://azimuth.hubmapconsortium.org/

Genes (9):
FCER1G, LAPTM5, SRGN, AIF1, LYZ, MS4A6A, TYROBP, LGALS1, COTL1
